# CRABP2 (cellular retinoic acid binding protein 2)

Organism: Homo sapiens
Source: TFLink, small- and large-scale evidence

Targets (1):
- RARA (retinoic acid receptor alpha)
